Gene set: PMC6186085-12967 2018 Article 1650.nxml--TP53 WT T TP53
Species: Homo sapiens
Database: Enrichr library Rummagene transcription factors
Study: PMC6186085
Set type: gene sets mined from supplementary tables of open-access papers
Resource: https://rummagene.com/

Genes (17):
AURKA, CHEK1, CKB, CKS2, E2F1, FEN1, FOXM1, HMMR, HSP90AB1, HSP90AB3P, MUC1, PRC1, PTTG1, PTTG2, PTTG3P, RECQL4, SFN
